# minimal

Organism: Homo sapiens
Source: Harmonizome dataset GeneRIF Biological Term Annotations
Set type: biological term
Association: gene-biological term associations from literature-supported statements describing functions of genes
Measurement: association by literature curation

Genes (338):
ADA, SOD1, SRP72, SLC1A5, RBP4, ABCG2, MET, PLXNB1, PLCZ1, TNFRSF13C, CDH1, ODC1, FOXP1, NAT1, CXCL3, LCAT, SLC28A3, ETV6, GSK3B, TPMT, NOD2, ALOX15, ERBB2, IL18, MTHFR,
STC1, PCLO, JAK2, PNRC1, ESR1, EPO, GCK, FASLG, TOP1, ACKR1, SLC46A1, TCF7L2, DHFR, BAALC, C4B, KIR2DL3, APOA1, ABL1, SERPINB2, SMAD3, PSCA, LEPR, PROM1, GPR15, LMNB1,
MAF, INSIG1, ANAPC11, PER2, RIGI, SP1, DDIT3, ROCK1, UFC1, PON1, SHBG, NFRKB, NRF1, YAP1, S100A4, BMP2, NME2, MYH9, MKI67, SLCO1B1, CYP3A5, TNFSF10, XIAP, ROBO1, EDF1,
DNM1L, RASSF1, CDH17, CCND1, DDN, VEGFA, XPA, INSIG2, IL21, ORAI1, SNAI1, PI4KA, GALNT14, LTF, JAK3, GJA1, YBX1, NOTCH1, SPRY4, ISYNA1, RUNX2, NPM1, MIR34A, SHH, CHRM3,
IDH2, TBX4, IDH1, ABCC1, BRAF, VEGFC, TP53, NCR3, AMACR, PCSK9, MSTN, ATP1A3, HNF1A, HIF1A, SMARCB1, MKNK1, SERPINE1, MGMT, XPO4, CD37, APPL1, TLR3, GNL3, STAG2, SLC26A3,
ATF4, UBA5, TET2, TNFRSF21, IL7R, FOXO1, HRAS, LDLR, ALK, PHGDH, JAK1, NR1I2, EGFR, SLIT2, ANAPC2, DPAGT1, IL6, CD80, MAPK1, ITGAM, KITLG, UFM1, UCN2, EPHX2, PAX2,
BMI1, HSPA5, FOXL2, CTNNB1, TPO, HJV, MYOD1, ABCB1, HPX, FGF3, BLM, JUN, BCL2L11, CYP2C9, MMP20, S100P, HGF, CXCL10, SLIT1, OAZ1, CEBPA, CMIP, RLN2, APOE, GH1,
CD81, MIR34B, KLRB1, ANXA2, LEF1, IKZF1, WRN, ABCA3, RBPJ, VSX2, ERG, PALB2, MC2R, FLT3, PITX3, S100B, FDPS, ABCA2, POR, USP22, IGHE, BCR, IGFBP3, STAT1, GATA3,
TNFSF13B, KCNJ5, CTSD, TERC, SREBF1, PTPN22, SP3, DNM1, CYP2C19, AGPAT2, ITGB1, DMBT1, DKK1, CDKN2A, ALOX12, H3C6, FGF2, ERVW-1, PER1, SLC6A4, SLC19A1, IAPP, GABBR1, SNRPN, SLC4A1,
RARA, PPARGC1A, ANGPTL4, MYCN, ITGAX, POMGNT1, SLC22A5, GRIA4, KCNH2, PSEN1, NPHS1, SLC26A9, KCND3, F8, EZH2, CEP290, IFNG, F10, KIF11, SLC10A1, POMT1, EGR1, SOX11, VSNL1, RELA,
CASP1, PCAT4, PSENEN, PRAME, APC, STK11, SLC34A2, LETMD1, BRCA1, PLSCR4, MFN2, AXIN1, UPF3B, XRCC1, FOXO3, MAPK3, RHOJ, WFS1, ANXA1, IL24, SLC52A1, CDC42, AZIN1, PSKH1, DDX11,
STIM1, LRRK2, BMP1, SRSF2, TG, PTK7, JAG1, ELK1, CA2, EPAS1, KPNA2, PLK1, TH, TNF, ANK1, CTLA4, CDH11, FMR1, TNFRSF14, CD209, KRIT1, LOC100128356, KMT2A, XPO1, IGF1,
ASPM, BRIP1, HSPA2, GAS6, GRIN2B, RUNX1, DDC, CENPH, KCNIP2, PMP22, ABCA12, MIR34C, HMGB1, TFPI2, XAGE1B, TGFB1, AGRP, NPPB, CLLU1, PPARG, AXL, BCL2, BAX, CFTR, SLC52A3,
MIR146B, LEP, APP, AR, SORL1, SNCA, RARG, WT1, ACE, MECP2, HAMP, APPL2, ATF5
